# Safb (scaffold attachment factor B)

Organism: Mus musculus
Source: ChIP-Atlas target genes
Method: ChIP-seq peaks within 1 kb of the transcription start site, averaged over public experiments; at most 1,000 genes are listed

Genes ranked by mean peak score (7):
2610042L04Rik, Gm3667, Gm13276, Timmdc1, Pgk1, Gm2237, Sfi1
